Organism: Homo sapiens
Source: miEAA, GO Annotations indirect mature

microRNAs (1):
hsa-miR-335-5p

microRNA set: rod photoreceptor disc membrane (GO:0120202)
